GO term: inferior colliculus development
Species: Sus scrofa
Database: Gene Ontology annotations
Description: The process whose specific outcome is the progression of the inferior colliculus over time, from its formation to the mature structure. The inferior colliculus (IC) (Latin, lower hill) is the principal midbrain nucleus of the auditory pathway and receives input from several more peripheral brainstem nuclei in the auditory pathway, as well as inputs from the auditory cortex. The inferior colliculus has three subdivisions: the central nucleus (CIC), a dorsal cortex (DCIC) by which it is surrounded, and an external cortex (ICX) which is located laterally.
Identifier: GO:0061379
Parent terms: is a animal gross anatomical part developmental process; part of corpora quadrigemina development
Aspect: biological process
Evidence codes: IEA electronic annotation

Genes annotated directly (1):
- FOXB1 (forkhead box B1): involved in, IEA
